# NKL subclass homeoboxes and pseudogenes

Organism: Homo sapiens
Source: HGNC gene groups

References: PMID:17963489.

Members (67):
NKX6-1 NKX3-1 DBX2 NKX1-1 NANOGP2 LBX2 BSX BARHL2 NKX2-5 VENTXP7 VAX2 NKX3-2 VENTXP4 HHEX NANOGP4 HMX2 NKX2-2 DLX5 DLX4 NKX2-4 NANOGP1 NANOGP8 HMX3 VENTXP3 NKX2-6
NANOG NKX2-1 HLX EMX1 NANOGP7 HMX1 EN1 MSX2 MSX2P1 LBX1 EMX2 NANOGP10 TLX3 VENTXP5 MSX1 VENTXP6 NANOGP3 NANOGP9 NOTO VENTX NKX2-3 BARHL1 VENTXP2 BARX1 DLX2
NKX2-8 DLX6 DLX3 DBX1 NANOGP6 NKX6-2 TLX2 BARX2 NKX6-3 DLX1 EN2 VAX1 VENTXP1 NANOGP5 NANOGP11 NKX1-2 TLX1

Identifier: HGNC group 519
Parent terms: subgroup of ANTP class homeoboxes
